# HOXB8 (homeobox B8) (part 2 of 2)

Organism: Homo sapiens
Source: GTRD 20.06
Method: at least one ChIP-seq meta-cluster of the factor in the promoter, -1000 to +100 bp from the transcription start site

Bound genes, continued:
HSP90AA1, HSP90B1, HSPA12A, HTATIP2, HTR5A, HYAL3, IBTK, ICA1L, ICAM2, ICAM4, ICE1, ID1, ID2, ID2-AS1, IDH1, IDH3G, IDNK, IDO1, IER2, IER3, IFI16, IFI35, IFNA20P, IFNGR1, IFRD1,
IFT80, IGDCC4, IGF1, IGF1R, IGF2BP2, IGF2BP3, IGF2R, IGFLR1, IGHV3-62, IGLV4-69, IGLV7-43, IGSF11, IK, IKBKG, IKZF3, IL10, IL11RA, IL13RA1, IL15RA, IL17B, IL17RD, IL1RAP, IL40, IL4I1, IL6,
ILK, INAVA, INHBE, INKA2, INKA2-AS1, INO80, INO80B, INO80B-WBP1, INPP5B, INSR, INTS12, INTS14, INTS15, INTS2, INTS5, INTU, IQCB1, IQCH, IQCH-AS1, IQGAP2, IQSEC2, IQUB, IRAG1, IRAG1-AS1, IRAG2,
IRF2, IRF2BP2, IRF2BPL, IRX5, IST1, ISYNA1, ITFG1, ITGA2B, ITGB1, ITGB1-DT, ITGB3BP, ITGB4, ITGB5, ITGB8, ITIH4, ITPKA, ITPR1, ITSN1, JAKMIP1, JKAMP, JMJD4, JMJD6, JMY, JRKL, JUP,
KANK2, KANSL1L, KAT2B, KAT6A, KAT6B, KAT8, KATNBL1, KBTBD11, KBTBD4, KCNB1, KCND1, KCNH1, KCNH2, KCNK1, KCNK10, KCNN4, KCNQ2, KCP, KCTD2, KCTD3, KCTD7, KDELR1, KDM1A, KDM2A, KDM2B,
KDM3A, KDM3B, KDM4A, KDM4B, KDM5A, KDM5B, KDM5C, KDM6B, KDSR, KEAP1, KHDC4, KHDRBS1, KHK, KIAA0319, KIAA0319L, KIAA1671, KIAA2012, KIF13A, KIF20B, KIF21A, KIF23-AS1, KIF9, KIN, KLF4, KLF5,
KLHDC1, KLHDC4, KLHDC8B, KLHL18, KLHL22, KLHL25P1, KLHL4, KLHL41, KLHL5, KLHL6-AS1, KLRD1, KLRF1, KLRK1-AS1, KMT5A, KPNA1, KPNA2, KPNA4, KPNB1, KRABD1, KRABD3, KRAS, KRT13, KRT15, KRT23, KRT36,
KRT7, KRT7-AS, KRT8, KRT84, KRT8P32, KRTAP2-3, KRTAP2-4, KRTAP3-1, KRTAP3-2, KRTAP4-1, KRTAP4-4, KRTAP4-7, KRTAP4-9, KTN1, KYAT1, KYAT3, L2HGDH, L3HYPDH, LACTB, LACTB2, LAMA4, LAMB2, LAMC1, LAPTM4B, LARGE2,
LARP1B, LARP4, LATS1, LDAH, LDHB, LDLR, LEFTY1, LEKR1, LEMD3, LENEP, LENG8, LENG9, LEO1, LEPR, LEPROT, LGALS8, LHFPL5, LHX1, LHX9, LIFR, LIG1, LIG4, LIMA1, LIMD1, LIN54,
LINC-PINT, LINC00174, LINC00184, LINC00254, LINC00308, LINC00310, LINC00382, LINC00466, LINC00484, LINC00513, LINC00552, LINC00562, LINC00656, LINC00682, LINC00687, LINC00706, LINC00707, LINC00869, LINC00886, LINC00939, LINC00941, LINC00964, LINC01003, LINC01011, LINC01091,
LINC01095, LINC01124, LINC01132, LINC01215, LINC01270, LINC01275, LINC01278, LINC01303, LINC01350, LINC01353, LINC01356, LINC01393, LINC01411, LINC01426, LINC01433, LINC01435, LINC01465, LINC01537, LINC01547, LINC01559, LINC01585, LINC01589, LINC01619, LINC01635, LINC01676,
LINC01812, LINC01829, LINC01844, LINC01849, LINC01870, LINC01895, LINC01915, LINC01954, LINC01972, LINC02015, LINC02029, LINC02098, LINC02122, LINC02174, LINC02205, LINC02241, LINC02243, LINC02261, LINC02331, LINC02454, LINC02458, LINC02577, LINC02579, LINC02593, LINC02608,
LINC02620, LINC02661, LINC02683, LINC02733, LINC02734, LINC02739, LINC02742, LINC02747, LINC02777, LINC02831, LINC02863, LINC02870, LINC02882, LINC02889, LINC02906, LINC02971, LINC02980, LINC02985, LINC03033, LINC03065, LINC03095, LINC03146, LINS1, LIPT2, LIPT2-AS1,
LMBRD1, LMLN, LMNA, LMNB1, LMO1, LNC-LBCS, LNCATV, LOC100130612, LOC100130801, LOC100418723, LOC100419293, LOC100420226, LOC100422399, LOC100507053, LOC100507250, LOC100533631, LOC100996660, LOC101927018, LOC101927259, LOC101927269, LOC101927588, LOC101927690, LOC101927702, LOC101927769, LOC101928008,
LOC101928093, LOC101928565, LOC101928782, LOC101929106, LOC101929566, LOC102723834, LOC105369167, LOC105370047, LOC105370489, LOC105370777, LOC105371006, LOC105371062, LOC105371240, LOC105371773, LOC105372747, LOC105373418, LOC105373888, LOC105374235, LOC105375743, LOC105379051, LOC105379327, LOC105379342, LOC107984948, LOC107985532, LOC107986277,
LOC112267969, LOC124900179, LOC124900246, LOC124900267, LOC124900367, LOC124900414, LOC124901405, LOC124901582, LOC124902062, LOC124902629, LOC124902860, LOC124903667, LOC124904151, LOC124904332, LOC124904542, LOC124904546, LOC124904806, LOC124905013, LOC124906377, LOC124906712, LOC127814295, LOC388282, LOC392266, LOC441887, LOC646012,
LOC730098, LOC730668, LOX, LOXHD1, LPAL2, LPGAT1, LPGAT1-AS1, LPP-AS2, LRAT, LRBA, LRFN4, LRIG3, LRP10, LRP6, LRP8, LRR1, LRRC23, LRRC31, LRRC37A3, LRRC37A5P, LRRC41, LRRC46, LRRC47, LRRC58, LRRC66,
LRRC70, LRRC74B, LRRFIP2, LRRK1, LRRTM3, LRRTM4-AS1, LSG1, LSM1, LSM11, LSM14B, LSM5, LSR, LTBP1, LTBR, LTF, LUC7L3, LUCAT1, LURAP1L-AS1, LUZP1, LY6G5C, LYN, LYPD1, LYPLA2, LYPLAL1, LYPLAL1-DT,
LYRM9, LYSMD2, LZTS2, MACC1, MACF1, MACO1, MADD, MAF, MAFA, MAFB, MAFG, MAIP1, MALAT1, MAN1C1, MAN2A1, MAN2A2, MAN2C1, MANBA, MANCR, MAP2K1, MAP2K5, MAP3K10, MAP3K20-AS1, MAP3K21, MAP3K5-AS1,
MAP3K6, MAP3K8, MAP3K9, MAP3K9-DT, MAP4, MAP4K3, MAP4K3-DT, MAPK15, MAPK1IP1L, MAPK7, MAPK8, MAPK8IP2, MAPKAP1, MAPKBP1, MAPRE2, MARCHF1, MARCHF10, MARCHF11, MARCHF2, MARCOL, MARF1, MARK2, MARS1, MASCRNA, MAST2,
MAT2B, MATCAP2, MATN1-AS1, MBD2, MBD6, MBIP, MBNL1, MBNL1-AS1, MBTPS1, MCCC2, MCM3, MCOLN1, MCPH1, MCPH1-DT, MCRIP1, MCRIP2, MCTP1, MCU, MDC1, MDH1, MDM2, MDM4, MDP1, MECOM, MED13,
MED14, MED21, MED7, MEF2C, MEIOB, MEIS2, MEMO1, METAP2, Metazoa_SRP, METRNL, METTL23, METTL26, METTL2B, MEX3C, MFAP1, MFSD11, MGAM2, MGARP, MGAT1, MGST1, MIB1, MIB2, MICA, MICA-AS1, MICALL2,
MICU2, MID1IP1, MIDN, MIER1, MIGA1, MIGA2, MINDY2, MINDY2-DT, MINPP1, MIPOL1, MIR1205, MIR1207, MIR1224, MIR128-1, MIR1295B, MIR1538, MIR154, MIR155HG, MIR17HG, MIR1915HG, MIR22HG, MIR301B, MIR30A, MIR31, MIR3122,
MIR3140, MIR3142, MIR3142HG, MIR3155A, MIR3189, MIR320A, MIR3617, MIR3650, MIR3661, MIR3681HG, MIR3921, MIR3945HG, MIR3974, MIR4276, MIR4435-2HG, MIR4441, MIR4477A, MIR4492, MIR4500, MIR4503, MIR4645, MIR4682, MIR4690, MIR4716, MIR4729,
MIR4736, MIR4783, MIR4799, MIR4999, MIR5087, MIR5094, MIR5188, MIR548AL, MIR548AU, MIR548F2, MIR548F4, MIR550B1, MIR5695, MIR5787, MIR583, MIR584, MIR591, MIR615, MIR7-3, MIR7-3HG, MIR99AHG, MIRLET7A2, MIRLET7I, MIRLET7IHG, MIS18BP1,
MISFA, MITD1, MITF, MIX23, MKKS, MKLN1-AS, MKRN2, MLH1, MLPH, MMADHC-DT, MMP15, MMP19, MMP7, MNAT1, MNX1, MOB4, MORF4L1P4, MOSMO, MPC1, MPDZ, MPG, MPL, MPPE1, MPZL3, MRI1,
MRLN, MRM1, MRM2, MRPL15, MRPL30, MRPL34, MRPL40, MRPL46, MRPS11, MRPS31P1, MRPS33, MRPS9-AS2, MRRF, MRTFA, MRTFB, MSANTD2, MSANTD3, MSH5, MSI2, MSL1, MSLNL, MSRB1, MSRB3, MST1, MST1L,
MSTO1, MSX2, MT-CO1, MT-TA, MT-TC, MT-TN, MT-TP, MT-TQ, MT-TW, MT-TY, MTARC1, MTCL2, MTCO1P11, MTCO1P49, MTCO2P34, MTCO3P11, MTCO3P12, MTCYBP15, MTCYBP8, MTERF3, MTF1, MTF2, MTFR1, MTHFD1L, MTHFD2,
MTHFD2L, MTMR3, MTMR4, MTND6P14, MTND6P15, MTND6P8, MTO1, MUC1, MUC13, MUC20, MX2, MXD1, MYADM, MYBL1, MYH15, MYH9, MYH9-DT, MYL11, MYL12A, MYL4, MYL6B, MYO10, MYO15B, MYO18A, MYO18B,
MYO19, MYO1C, MYO1E, MYOF, MYPN, MYRFL, N4BP2, N4BP2L2, NAA40, NAA60, NAA80, NADK, NAE1, NAGK, NAIF1, NALCN-AS1, NAMPT, NANP, NANS, NAPA, NAPEPLD, NARF, NARF-AS2, NASP, NAT10,
NAT9, NATD1, NBDY, NBEAL1, NBN, NBPF12, NBR1, NCBP1, NCK1, NCK1-DT, NCK2, NCOA2, NCOA3, NCOA5, NCOR2, NDE1, NDFIP2, NDFIP2-AS1, NDRG1, NDRG3, NDUFA12, NDUFA2, NDUFA6-DT, NDUFAB1, NDUFAF6,
NDUFB7, NDUFV2, NDUFV3, NEAT1, NECTIN2, NECTIN2P1, NEDD4, NEK7, NELFCD, NEMP2, NEMP2-DT, NET1, NEU1, NEURL3, NEXN-AS1, NF1, NF1P6, NFAT5, NFE2, NFE2L2, NFIX, NFKB1, NFKBIZ, NFXL1, NGDN,
NGEF, NHERF2, NHSL1, NHSL3, NIBAN1, NIN, NIPA2, NIPAL2, NIPSNAP3A, NKAIN1, NKPD1, NKTR, NME1, NME1-NME2, NME5, NMRAL2P, NNMT, NOC2LP1, NOC3L, NOL12, NOL9, NONO, NOP9, NOS3, NOSTRIN,
NOX5, NPHP3, NPL, NPM1, NPTN, NR0B2, NR1D1, NR1D2, NR1H3, NR2C2AP, NR2E3, NR2F2, NR2F2-AS1, NR6A1, NRBF2, NRBP1, NREPP2, NRP1, NRSN2, NSD3, NSFL1C, NSMAF, NSMCE2, NSRP1, NSUN4,
NSUN5, NSUN6, NT5C2, NT5DC3, NT5DC4, NUCB2, NUDT1, NUDT15, NUDT3, NUDT4, NUDT5, NUDT6, NUDT9, NUF2, NUP107, NUP155, NUP160, NUP62, NUP93, NUP93-DT, NUSAP1, NUTF2, NUTF2P6, NWD1, NXN,
NXPE2, OARD1, OCIAD2, OCLN, ODAD1, ODAM, ODAPH, ODC1, ODF2L, ODR4, OGDH, OGFRL1, OGG1, OLMALINC, OMA1, ONECUT2, OPTN, OR2AT2P, OR5AR1, OR5B12, ORAI1, ORAI3, OS9, OSBPL7, OSBPL8,
OSER1, OSER1-DT, OSMR, OST4, OTOGL, OTUB2, OTUD4, OTX1, OXCT1, P2RX6, P3H2, P3H2-AS1, P4HA1, PABPC1, PACRG, PACRG-AS1, PACS1, PACSIN2, PADI4, PALB2, PALLD, PAM, PANK2, PANX1, PAQR4,
PARK7, PARL, PARLP1, PARN, PARP12, PARP2, PATJ, PATL1, PATL1-DT, PBK, PBX3, PC, PCBP1-AS1, PCCB, PCDH7, PCDHA8, PCDHGA9, PCED1B, PCF11, PCID2, PCLAF, PCNX1, PCNX2, PCNX4, PCNX4-DT,
PCSK7, PCTP, PDCD2, PDCD4, PDCD6IP, PDE4A, PDE4B, PDE4C, PDE4D, PDE7A, PDE8A, PDF, PDGFRB, PDIA5, PDK3, PDLIM5, PDLIM7, PDXDC2P, PDXK, PEAK1, PEDS1, PEDS1-UBE2V1, PEPD, PES1, PEX13,
PEX6, PFDN4, PFKFB2, PFKFB3, PFKFB3-AS1, PGBD1, PGM2L1, PGPEP1, PHACTR2, PHAX, PHC2, PHF1, PHF12, PHKB, PHLDB1, PHTF2, PIAS1, PIAS4, PICALM, PIERCE2, PIGA, PIGC, PIGG, PIGH, PIGK,
PIGT, PIGV, PIGW, PIGX, PIH1D2, PIK3AP1, PIK3C3, PIK3CA, PIK3IP1, PIK3R2, PIK3R3, PIKFYVE, PIM1, PIP4P2, PIP5K1C, PIPOX, PITHD1, PITX1, PITX1-AS1, PITX3, PIWIL4, PKM, PKP3, PLA2G4A, PLA2G4C,
PLA2G4E-AS1, PLA2G6, PLAC8, PLAU, PLAUR, PLB1, PLCB2, PLCD1, PLCZ1, PLD1, PLD3, PLEC, PLEKHA3, PLEKHA6, PLEKHA7, PLEKHA8, PLEKHG2, PLEKHG4, PLEKHM1, PLGRKT, PLIN2, PLLP, PLOD3, PLSCR1, PLSCR2,
PLXNB2, PMEL, PMVK, PNISR, PNKP, PNP, PNPLA8, PODXL, POFUT3, POLA1, POLD3, POLD4, POLDIP3, POLE2, POLE4, POLG, POLG-DT, POLR1A, POLR2M, POLR3A, POLR3D, POLR3E, POLR3F, POLR3G, POLR3GL,
POM121, POMGNT1, POMZP3, POP4, POU4F1, PPAN, PPAN-P2RY11, PPFIA3, PPFIBP2, PPHLN1, PPIB, PPIL4, PPM1A, PPM1F, PPM1K, PPM1N, PPP1R14B, PPP1R14B-AS1, PPP1R16A, PPP1R18, PPP1R21, PPP1R3D, PPP1R42, PPP2CA, PPP2R2D,
PPP2R3A, PPP2R3C, PPP2R5B, PPP2R5C, PPP3CA, PPP3CA-DT, PPP3CB-AS1, PPP6R1, PPP6R2, PPP6R3, PPT2, PPT2-EGFL8, PPTC7, PRAME, PRAME-AS, PRCD, PRCP, PRDM1, PRDM10, PRDM10-DT, PRDM2, PRDX1, PRDX2, PREX1, PRICKLE4,
PRKAB1, PRKCB, PRKCH, PRKCQ, PRKCQ-AS1, PRKCZ, PRKG1-AS1, PRLR, PRMT5, PRMT5-DT, PRORP, PROS1, PROX2, PRPF18, PRPF31, PRPF40B, PRPSAP1, PRPSAP2, PRR11, PRR13, PRR5, PRR5L, PRRT1, PSAP, PSEN1,
PSMB3, PSMC2, PSMC3, PSMD14, PSMD14-DT, PSMD3, PSMD4, PSMD8, PSMD9, PSME2P3, PSME3, PSPH, PSRC1, PTGDR2, PTGER4, PTGES3, PTGFRN, PTGR2, PTGS2, PTK2, PTK2B, PTK7, PTMS, PTPN12, PTPN7,
PTPRB, PTPRN, PTRHD1, PURA, PUS10, PVT1, PXT1, PYGM, PYM1, PYROXD1, QKI, QTGAL, R3HDM2, RAB11B, RAB11B-AS1, RAB11FIP1, RAB18, RAB1A, RAB27A, RAB30, RAB30-DT, RAB32, RAB33B-AS1, RAB39A, RAB39B,
RAB3C, RAB3IL1, RAB40C, RABEP2, RABEPK, RABGAP1L, RABGGTB, RAD51AP1, RAD51C, RAD52, RAD9A, RAD9B, RAG1, RAI14, RALBP1, RANBP17, RANBP3L, RANBP9, RAPGEF6, RASA1, RASA2, RASSF6, RASSF8-AS1, RBBP8, RBFOX2,
RBL1, RBL2, RBM12B, RBM12B-DT, RBM17, RBM18, RBM22, RBM27, RBM27-POU4F3, RBM3, RBM39, RBM43, RBM47, RBM48, RBM5-AS1, RBMS1, RBMXL1, RBP1, RBPJ, RBX1, RCAN1, RCC2, RCCD1, RCHY1, RCOR1,
RDH10-AS1, RDM1P5, RDUR, RECQL, RELA, RELCH, REPIN1, RERE, RESF1, REST, RETREG2, REXO5, RFESD, RFTN1, RFX1, RFX8, RGCC, RGMB, RGMB-AS1, RGS20, RGS22, RGS5, RGS6, RGS7BP, RGS9,
RHAG, RHBDD1, RHBDF1, RHCE, RHEB, RHOBTB3, RHOC, RHOG, RHOH, RHOT1, RIC1, RIC8A, RIDAP2, RIF1, RILP, RIMKLA, RIMKLB, RIMOC1, RIOK2, RIPOR3, RLN1, RMDN1, RMND5B, RN7SKP13, RN7SKP168,
RN7SKP192, RN7SKP30, RN7SL208P, RN7SL329P, RN7SL353P, RN7SL371P, RN7SL37P, RN7SL418P, RN7SL531P, RN7SL606P, RN7SL635P, RN7SL688P, RN7SL736P, RN7SL819P, RN7SL832P, RNA5SP111, RNA5SP166, RNA5SP21, RNA5SP219, RNA5SP234, RNA5SP268, RNA5SP324, RNA5SP442, RNA5SP60, RNASE1,
RNASE4, RNF10, RNF11, RNF114, RNF115, RNF121, RNF123, RNF125, RNF14, RNF141, RNF145, RNF146, RNF166, RNF167, RNF181, RNF186-AS1, RNF207, RNF213-AS1, RNF216, RNF32-DT, RNF43, RNFT1, RNFT1-DT, RNPEP, RNU1-142P,
RNU1-19P, RNU1-22P, RNU1-96P, RNU11-5P, RNU12, RNU2-2, RNU2-51P, RNU4-72P, RNU4-86P, RNU4-89P, RNU4ATAC, RNU4ATAC16P, RNU5A-1, RNU6-1000P, RNU6-1008P, RNU6-1039P, RNU6-1062P, RNU6-107P, RNU6-1116P, RNU6-1217P, RNU6-1220P, RNU6-1244P, RNU6-1291P, RNU6-14P, RNU6-178P,
RNU6-199P, RNU6-450P, RNU6-621P, RNU6-628P, RNU6-784P, RNU6-8, RNU6-841P, RNU6-904P, RNU6-928P, RNU6-92P, RNU6-951P, RNU6-992P, RNU6ATAC32P, RNU6ATAC39P, RNU7-107P, RNU7-124P, RNU7-195P, RNVU1-2, RNVU1-21, RNVU1-2A, RNVU1-3, RNVU1-31, RNVU1-34, RNVU1-4, RO60,
ROBO4, ROCK1, ROCK1P1, ROCK2, ROM1, ROPN1L, ROR1-AS1, ROR2, RPA2, RPGRIP1L, RPL10, RPL15P20, RPL17, RPL17-C18orf32, RPL19, RPL21P40, RPL21P43, RPL21P63, RPL22L1, RPL23, RPL24, RPL26P3, RPL27, RPL27A, RPL29P21,
RPL31P25, RPL32, RPL34P18, RPL35AP, RPL35P5, RPL36A, RPL36A-HNRNPH2, RPL36AP34, RPL36AP41, RPL4, RPL5P24, RPL6P7, RPL7AP4, RPL7AP82, RPL7L1P8, RPL7P30, RPPH1, RPRD1B, RPS10P20, RPS11, RPS11P4, RPS13, RPS13P4, RPS17P6, RPS18,
RPS18P1, RPS24, RPS29, RPS2P15, RPS2P34, RPS2P37, RPS3P5, RPS6KA4, RPS6KC1, RPS7P4, RPS9P3, RPSAP31, RRAGAP1, RRAS, RRAS2, RRP8, RSBN1, RSRC1, RTEL1, RTEL1-TNFRSF6B, RTF1, RTKN, RTN4, RUFY1, RUFY3,
RUSF1, RWDD2B, RYR3, S100A10, S100A2, S100PBP, SACK1A, SACK1A-AS1, SALL4, SAMD13, SAMD4A, SAMD8, SAMMSON, SAMTOR, SAP30, SAP30-DT, SAR1A, SAR1B, SASS6, SBNO1, SCAF11, SCAMP3, SCAMP5, SCARNA16, SCAT8,
SCFD1, SCG3, SCG5, SCP2, SCRN1, SCUBE1-AS1, SCUBE2, SDC4, SDCCAG8, SDE2, SDHAP1, SDHAP2, SDHAP4, SDK2, SDR39U1, SEC14L1, SEC22B, SEC22C, SEC24A, SEC24C, SEC61B, SEC62, SEC63, SECISBP2, SECISBP2L,
SELENOP, SEM1, SEMA3A, SEMA3C, SEMA4C, SEMA5B, SENP5, SEPHS1, SEPTIN9, SERBP1, SERP1, SERPINA12, SERPINB11, SERPINB6, SERPINB7, SERPINB8, SERPINF1, SET, SETDB2, SETP11, SEZ6L2, SF3B3, SFI1, SFPQ, SFRP4,
SFT2D3, SFXN5, SGF29, SGK1, SGK3, SGMS2, SGPP1, SGTA, SH2D5, SH3BP1, SH3D19, SH3KBP1, SH3PXD2A-AS1, SH3RF1, SH3RF2, SH3TC1, SH3TC2, SH3TC2-DT, SHANK2, SHC2, SHC4, SIDT1, SIGLECL1, SIK2, SIK3,
SIN3B, SIRT4, SIX1, SIX4, SIX5, SKA1, SKAP2, SKIDA1, SKIL, SKP2, SLC10A7, SLC12A6, SLC12A8, SLC14A1, SLC15A2, SLC16A3, SLC17A7, SLC17A8, SLC1A1, SLC20A2, SLC24A1, SLC25A10, SLC25A11, SLC25A19, SLC25A20,
SLC25A21-AS1, SLC25A25, SLC25A28, SLC25A3, SLC25A36, SLC25A37, SLC25A3P1, SLC25A4, SLC25A40, SLC25A6, SLC26A8, SLC27A2, SLC29A1, SLC2A1, SLC2A11, SLC2A4RG, SLC30A5, SLC35F2, SLC35F5, SLC37A1, SLC37A3, SLC38A10, SLC38A12, SLC38A5, SLC38A6,
SLC38A9, SLC39A13, SLC39A3, SLC39A8, SLC39A9, SLC3A2, SLC44A1, SLC48A1, SLC4A1AP, SLC50A1, SLC51A, SLC60A1, SLC6A14, SLC6A6, SLC7A11, SLC7A11-AS1, SLC7A5P1, SLC7A8, SLC9B1, SLC9B2, SLC9C2, SLC9D1, SLCO3A1, SLF2, SLMAP,
SLTM, SLX4IP, SLX9, SMAD1, SMAD3, SMAD5, SMAD7, SMAP2, SMARCAD1, SMARCAD1-DT, SMC3, SMCO4, SMG1P3, SMIM14, SMIM14-DT, SMIM31, SMNDC1, SNAI1, SNAP25-AS1, SNAP47, SNAPIN, SNCAIP-AS3, SNHG1, SNHG11, SNHG20,
SNHG32, SNHG5, SNHG7, SNHG8, SNORA21, SNORA24, SNORA25, SNORA32, SNORA49, SNORD114-20, SNORD114-21, SNORD114-22, SNORD114-23, SNORD114-28, SNORD12C, SNORD25, SNORD26, SNORD27, SNORD28, SNORD45C, SNORD48, SNORD58B, SNPH, SNRNP70, SNTB1,
SNTB2, SNX1, SNX18, SNX24, SNX27, SNX29, SNX29P2, SOCS1, SOCS2, SOCS2-AS1, SORBS1, SORD, SORD2P, SORL1, SOX2-OT, SOX9-AS1, SP100, SP5, SP7, SPAG7, SPAG9, SPART, SPATA1, SPATA20, SPATA4,
SPATS2, SPATS2L, SPDL1, SPDYC, SPECC1L, SPEF1, SPG21, SPINK5, SPINK6, SPINT2, SPIRE1, SPMIP8, SPOCK2, SPOP, SPOPL, SPPL2A, SPRED2, SPRY4, SPRYD3, SPTA1, SPTAN1, SPTBN1, SPTLC1, SQLE, SQLE-DT,
SQOR, SRD5A3, SREBF2, SREK1, SRGAP2, SRI, SRM, SRSF1, SRSF4, SRSF6, SRSF8, SSBP2, SSBP4, SSMEM1, SSNA1, SSR1, SSR3, SSR4, ST18-AS3, ST20-MTHFS, ST3GAL3, ST6GALNAC1, ST7L, STAM2, STAMBP,
STAMBPL1, STARD7, STAT1, STAT2, STAT3, STAT6, STAU2-AS1, STC2, STIM1, STK26, STK3, STK39, STMN3, STON2, STRA6, STRN3, STRN4, STT3A, STX16, STX16-NPEPL1, STX7, STX8, STXBP2, STXBP6, SUB1,
SUCO, SUGCT-AS1, SUGT1-DT, SULT1C4, SULT6B1, SUMO1, SUN1, SUPT3H, SUPT7L, SUSD1, SVIL-AS1, SVIP, SVOP, SYBU, SYCE2, SYCN, SYF2, SYNCRIP, SYNE1, SYNE1-AS1, SYNE2, SYNJ2BP-COX16, SYNPO, SYNRG, SYP,
SYPL1, SYT14, SYT17, SYTL3, TAAR1, TACC2, TACC3, TACR2, TACSTD2, TADA1, TAF13, TAF5, TAF8, TAGLN2, TAGLN3, TAL1, TANC1, TANGO6, TAPT1, TARS1, TAS1R1, TASOR2, TAT-AS1, TATDN3, TAX1BP1-AS1,
TBC1D1, TBC1D10A, TBC1D10B, TBC1D14, TBC1D15, TBC1D9, TBCC, TBCCD1, TBCD, TBL1X, TBL1XR1, TBPL1, TBX15, TBX18, TCEANC, TCERG1, TCF19, TCF25, TCF7, TCFL5, TCHP, TCIRG1, TCN1, TCN2, TCP11L1,
TDP1, TDP2, TDRD3, TDRKH, TDRKH-AS1, TEAD2, TEDC2, TEF, TENT2, TENT5A, TEPSIN, TERF2, TEX12, TEX14, TEX15, TEX261, TEX30, TFAP4, TFCP2, TFDP2, TFPT, TFR2, TGFB2, TGFBI, TGIF1,
TGILR, THADA, THAP12P3, THAP6, THEM6, THOC2, THOC3, THSD7A, THTPA, TIGD1, TIGD3, TIGD7, TIMELESS, TIPARP, TIPIN, TJP2, TK2, TLCD1, TLCD2, TLE3, TLK2, TLN2, TLR6, TM4SF1, TM4SF1-AS1,
TM4SF20, TM4SF4, TM9SF2, TM9SF3, TM9SF4, TMA7B, TMBIM1, TMCC1, TMCC2, TMCO5A, TMED2, TMEM101, TMEM106A, TMEM108, TMEM120B, TMEM140, TMEM14B, TMEM14C, TMEM14EP, TMEM156, TMEM167B, TMEM167B-DT, TMEM169, TMEM181, TMEM191A,
TMEM209, TMEM248, TMEM258, TMEM260, TMEM266, TMEM272, TMEM39A, TMEM50A, TMEM50B, TMEM60, TMEM63A, TMEM64, TMEM87B, TMEM8B, TMEM9, TMEM91, TMOD1, TMOD3, TMPPE, TMPRSS11BNL, TMT1A, TMUB2, TNC, TNFRSF10B, TNFRSF14,
TNFRSF19, TNFSF14, TNFSF9, TNIK, TNIP1, TNIP3, TNKS, TNNT1, TNPO1, TNRC18, TNRC6C, TNS1, TNS3, TOB1, TOB1-AS1, TOGARAM2, TOLLIP, TOLLIP-DT, TOMM40L, TOMM5, TOP2B, TOP6BL, TP53I3, TP53INP1, TP53INP2,
TP53RK, TP53TG5, TPD52, TPGS1, TPH2, TPM1, TPM3, TPM4, TPP1, TPPP3, TPR, TPRA1, TPRG1, TPTEP1, TRA2B, TRAF4, TRAF6, TRAF7, TRAM2, TRAM2-AS1, TRAP1, TRAPPC10, TRAPPC2B, TRAPPC2L, TRAPPC3L,
TRAPPC6B, TRAV12-2, TRAV13-2, TRAV32, TRBV27, TRD-AS1, TRDMT1, TRG-AS1, TRGV7, TRIB1, TRIM3, TRIM31, TRIM32, TRIM35, TRIM38, TRIM59, TRIM67, TRIM69, TRIO, TRIP12, TRIP4, TRIQK, TRMT11, TRMT13, TRMT5,
TRMU, TRPC4AP, TRPC6P10, TRPS1, TSACC, TSC22D1, TSHZ1, TSHZ2, TSKU, TSPAN1, TSPAN14, TSPAN15, TSPAN8, TSPOAP1-AS1, TTC19, TTC21B, TTC23, TTC39A, TTC6, TTC7B, TTF2, TTL, TTLL11-IT1, TTLL3, TTLL5,
TTLL7, TUBA1B, TUBA3FP, TUBA4A, TUBAL3, TUBB2A, TUBD1, TUBGCP4, TXK, TXNDC11, TXNDC12-AS1, TXNDC2, TXNL1, TXNL4A, TXNRD1, TXNRD1-AS1, TYMS, TYW5, U2AF2, U2SURP, U2SURP-AS1, UACA, UBA5, UBA52, UBA7,
UBAC2, UBASH3A, UBC, UBE2D2, UBE2D3, UBE2F, UBE2F-SCLY, UBE2I, UBE2L3, UBE2O, UBE2Q1, UBE2V1P4, UBE2Z, UBE3D, UBE4B, UBFD1, UBIAD1, UBL7, UBL7-DT, UBOX5, UBR3, UBR7, UBTF, UBXN4, UCA1,
UCHL3, UCHL5, UCP3, UEVLD, UFL1, UGDH, UGGT1, UGP2, UGT1A4, UGT2B11, UHRF2, UMODL1, UNC13D, UNC80, UNC93A, UPK2, UPP1, UPP2, UQCC1, UQCRC2, URM1, UROD, USF1, USF2, USH2A-AS2,
USO1, USP14, USP17L24, USP2, USP2-AS1, USP20, USP21, USP3, USP31, USP32, USP37, USP38, USP38-DT, USP40, USP53, USP54, USP6NL, USP9X, UTP11, UTRN, UTS2B, VAC14, VAMP2, VAMP8, VAPA,
VAPB, VARS1, VAT1, VAV2, VAV3, VCL, VCP, VDAC1P13, VEGFA, VEPH1, VEZF1, VEZT, VGF, VGLL4, VILL, VMA21, VMP1, VPS13C, VPS13D, VPS18, VPS26C, VPS28, VPS29, VPS37B, VPS41,
VPS45, VPS50, VPS51, VPS52, VPS54, VPS72, VRK1, VRK3, VTRNA1-1, VTRNA1-2, VWC2L, WBP1, WBP2, WBP4, WDFY1, WDPCP, WDR12, WDR25, WDR27, WDR35, WDR37, WDR43, WDR45, WDR53, WDR62,
WDR7, WDR74, WDR81, WDTC1, WFDC10B, WIPI1, WT1, WT1-AS, WWTR1, XDH, XKR4-AS1, XKR9, XNDC1N, XPO1, XPO6, XPOT, XPR1, XRCC6, XRN1, XXYLT1, YAF2, YARS1, YBX3, YIF1A, YJU2B,
YOD1, YPEL3, YPEL3-DT, YPEL5, YRDC, YTHDC1, YTHDF1, Y_RNA, Z82244.2, Z93241.1, Z97198.1, Z99943.1, ZAR1L, ZBED11, ZBED8, ZBTB14, ZBTB20, ZBTB20-AS5, ZBTB21, ZBTB32, ZBTB35, ZBTB37, ZBTB38, ZBTB40, ZBTB6,
ZBTB8B, ZC2HC1C, ZC3H13, ZC3H15, ZC3H3, ZC3H6, ZCCHC2, ZCCHC7, ZDHHC1, ZDHHC14, ZDHHC2, ZDHHC23, ZDHHC24, ZDHHC9, ZEB2, ZEB2-AS1, ZFAND1, ZFAND3, ZFAND3-DT, ZFAND6, ZFAS1, ZFHX2, ZFP42, ZFYVE1, ZFYVE26,
ZGPAT, ZHX3, ZKSCAN1, ZKSCAN8, ZMAT3, ZMYM1, ZMYM6, ZNF141, ZNF143, ZNF165, ZNF174, ZNF175, ZNF180, ZNF181, ZNF19, ZNF2, ZNF207, ZNF217, ZNF219, ZNF22-AS1, ZNF225, ZNF225-AS1, ZNF23, ZNF235, ZNF263,
ZNF280B, ZNF280D, ZNF282, ZNF318, ZNF321P, ZNF326, ZNF337-AS1, ZNF341-AS1, ZNF350, ZNF37A, ZNF37BP, ZNF385A, ZNF391, ZNF396, ZNF397, ZNF408, ZNF430, ZNF432, ZNF443, ZNF451, ZNF473, ZNF48, ZNF487, ZNF490, ZNF496,
ZNF503, ZNF503-AS1, ZNF503-AS2, ZNF510, ZNF513, ZNF514, ZNF524, ZNF540, ZNF547, ZNF564, ZNF580, ZNF581, ZNF585B, ZNF587B, ZNF641, ZNF652, ZNF672, ZNF674, ZNF674-AS1, ZNF687, ZNF696, ZNF697, ZNF721, ZNF76, ZNF770,
ZNF775, ZNF778, ZNF778-DT, ZNF780A, ZNF782, ZNF785, ZNF791, ZNF799, ZNF821, ZNF83, ZNF837, ZNF839, ZNF843, ZNF865, ZNFX1, ZNHIT1, ZNRF1, ZPLD1, ZPR1, ZRANB2, ZSCAN29, ZSCAN31, ZSCAN32, ZSWIM7, ZSWIM8,
ZW10, ZWILCH, ZWINT
